Organism: Mus musculus (genes given as human orthologs)
Source: Harmonizome dataset WikiPathways Pathways 2014
Set type: pathway

Genes (179):
TRAF1, TNF, POLR1B, PFDN2, BCL7A, PTK2, POLR1D, PSMD13, RPS6KA5, PSMD6, FBL, GLG1, PSMD7, DCAF7, KPNA3, HDAC1, POLR1G, FKBP5, TNFRSF1A, IKBKG, PAPOLA, PPP2CA, ELP1, TNIP1, NKIRAS1,
PTPN11, POLR1E, USP11, RNF25, NFKB1, HSP90AB1, TNFRSF1B, CHUK, UNC5CL, HDAC6, MAP3K2, TNFRSF11A, CRADD, IQGAP2, TNFAIP3, SKP1, DPF2, TIFA, PSMC2, BCL3, NFKB2, CASP7, YWHAZ, MCM5, CSNK2B,
RIPK1, CSNK2A2, RELA, ZFAND5, RPS13, RACK1, MAP3K1, RIPK3, COPS3, NFKBIZ, PSMD1, UBE2I, USP2, RASAL2, TANK, BIRC2, DAP, YWHAH, PEG3, NFKBIA, CSNK2A1, BAG4, CREBBP, DDX3X, MTIF2,
CASP2, CCAR2, TNIP2, SMARCC1, RIPK2, BIRC3, NSMAF, TRPC4AP, TRAIP, FBXW11, SMARCC2, LRPPRC, REL, MAP2K5, TRAF2, FADD, TRAF4, CAPN3, KPNA6, SUMO1, IKBKB, GSK3B, EIF4A3, SRC, RNF216,
NR2C2, PKN1, G3BP2, RPS6KB1, FLNA, PIAS3, CDC37, CASP8AP2, NLRP4, TAB3, CYLD, PSMC1, CAV1, PSMD12, MAP3K3, NFKBIE, STAT1, PML, RPL8, PSMC3, MARK2, CASP3, MCC, PRKACA, GAB1,
PPP1R13L, PSMD3, SMARCE1, POLR1A, MAP3K14, KCNQ1, PDCD2, YWHAE, NKIRAS2, TNFRSF8, TAB1, AKT1, PSMB5, RELB, FANCD2, AZI2, TAB2, BTRC, NFKBIB, YWHAG, HDAC2, ALPL, COMMD1, KPNA2, MAP3K8,
CUL1, TBK1, SMARCA4, TRADD, HSP90AA1, TRAF6, FAF1, RPL6, RPL4, PRKCZ, SMARCB1, AKAP8, POLR1C, POLR2H, PEBP1, CFLAR, CASP8, TRAF3, HSPB1, AKT2, YWHAB, MCM7, TXLNA, CDC34, RPL30,
IKBKE, ACTL6A, GTF2I, RPS11

Set: TNF-alpha NF-kB Signaling Pathway(Mus musculus)
Link: http://www.wikipathways.org/instance/WP246_r69201
